# NAD+-protein-glutamate ADP-ribosyltransferase activity

Organism: Bos taurus
Source: Gene Ontology annotations
Aspect: molecular function
Evidence codes: IBA biological aspect of ancestor; IEA electronic annotation; ISS sequence or structural similarity

Catalysis of the reaction: L-glutamyl-[protein] + NAD+ = 5-O-(ADP-D-ribosyl)-L-glutamyl-[protein] + nicotinamide.

Genes annotated directly (4):
- PARP1 (poly(ADP-ribose) polymerase 1): enables, ISS; IBA; IEA
- PARP14 (poly(ADP-ribose) polymerase family member 14): enables, IEA
- PARP16 (poly(ADP-ribose) polymerase family member 16): enables, IEA
- PARP2 (poly(ADP-ribose) polymerase 2): enables, IBA; IEA

Identifier: GO:0140807
Parent terms: is a NAD+-protein mono-ADP-ribosyltransferase activity
